BL2016 (AGAP3)
Homo sapiens, Harmonizome dataset NURSA Protein Complexes

Set type: protein complex
Association: protein-protein complex associations by identification of protein in complex recovered using IP-MS
Measurement: protein complex by immuno-precipitation followed by mass spectrometry

Genes (150):
- CCT8 (chaperonin containing TCP1 subunit 8)
- RPL18P4 (ribosomal protein L18 pseudogene 4)
- WRAP73 (WD repeat containing, antisense to TP73)
- LARS1 (leucyl-tRNA synthetase 1)
- RPS13 (ribosomal protein S13)
- PFKP (phosphofructokinase, platelet)
- PARP1 (poly(ADP-ribose) polymerase 1)
- HSPA8 (heat shock protein family A (Hsp70) member 8)
- AGAP3 (ArfGAP with GTPase domain, ankyrin repeat and PH domain 3)
- FASN (fatty acid synthase)
- RIF1 (replication timing regulatory factor 1)
- MSH6 (mutS homolog 6)
- NUMA1 (nuclear mitotic apparatus protein 1)
- AGAP1 (ArfGAP with GTPase domain, ankyrin repeat and PH domain 1)
- RPL11 (ribosomal protein L11)
- NCAPD3 (non-SMC condensin II complex subunit D3)
- AP2B1 (adaptor related protein complex 2 subunit beta 1)
- FER1L4 (fer-1 like family member 4 (pseudogene))
- YBX1 (Y-box binding protein 1)
- TUBB4B (tubulin beta 4B class IVb)
- HSP90AB1 (heat shock protein 90 alpha family class B member 1)
- CCT4 (chaperonin containing TCP1 subunit 4)
- EEF1D (eukaryotic translation elongation factor 1 delta)
- LMNA (lamin A/C)
- TANC1 (tetratricopeptide repeat, ankyrin repeat and coiled-coil containing 1)
- TRIP13 (thyroid hormone receptor interactor 13)
- EIF4A3 (eukaryotic translation initiation factor 4A3)
- EEF1G (eukaryotic translation elongation factor 1 gamma)
- CAT (catalase)
- IQGAP1 (IQ motif containing GTPase activating protein 1)
- TUBA3E (tubulin alpha 3e)
- TARDBP (TAR DNA binding protein)
- LYZ (lysozyme)
- YRDC (yrdC N6-threonylcarbamoyltransferase domain containing)
- PTBP1 (polypyrimidine tract binding protein 1)
- BLM (BLM RecQ like helicase)
- NAB2 (NGFI-A binding protein 2)
- RBM39 (RNA binding motif protein 39)
- RARS1 (arginyl-tRNA synthetase 1)
- SPAG5 (sperm associated antigen 5)
- DDX5 (DEAD-box helicase 5)
- HNRNPK (heterogeneous nuclear ribonucleoprotein K)
- HCFC1 (host cell factor C1)
- MAP3K20 (mitogen-activated protein kinase kinase kinase 20)
- SEC16A (SEC16 homolog A, endoplasmic reticulum export factor)
- MLH1 (mutL homolog 1)
- DDIT4 (DNA damage inducible transcript 4)
- PDLIM1 (PDZ and LIM domain 1)
- SMC1A (structural maintenance of chromosomes 1A)
- AHNAK (AHNAK nucleoprotein)
- NELFCD (negative elongation factor complex member C/D)
- TUBB6 (tubulin beta 6 class V)
- VIM (vimentin)
- CSTA (cystatin A)
- CHD4 (chromodomain helicase DNA binding protein 4)
- RPL10A (ribosomal protein L10a)
- NPM1 (nucleophosmin 1)
- RPS27A (ribosomal protein S27a)
- RPS3 (ribosomal protein S3)
- IARS1 (isoleucyl-tRNA synthetase 1)
- ITGAV (integrin subunit alpha V)
- RFC1 (replication factor C subunit 1)
- PLIN3 (perilipin 3)
- HSPA5 (heat shock protein family A (Hsp70) member 5)
- DSP (desmoplakin)
- HSPA1B (heat shock protein family A (Hsp70) member 1B)
- SERPINB12 (serpin family B member 12)
- HDAC1 (histone deacetylase 1)
- FHL3 (four and a half LIM domains 3)
- ECT2 (epithelial cell transforming 2)
- NASP (nuclear autoantigenic sperm protein)
- HNRNPU (heterogeneous nuclear ribonucleoprotein U)
- HLTF (helicase like transcription factor)
- RPLP0 (ribosomal protein lateral stalk subunit P0)
- TUBB (tubulin beta class I)
- GTF2I (general transcription factor IIi)
- KIF22 (kinesin family member 22)
- ACTL6A (actin like 6A)
- PCBP2 (poly(rC) binding protein 2)
- POLR2E (RNA polymerase II, I and III subunit E)
- CLIP1 (CAP-Gly domain containing linker protein 1)
- EIF4A1 (eukaryotic translation initiation factor 4A1)
- RFC3 (replication factor C subunit 3)
- HSPA2 (heat shock protein family A (Hsp70) member 2)
- CEP126 (centrosomal protein 126)
- USP9X (ubiquitin specific peptidase 9 X-linked)
- ATE1 (arginyltransferase 1)
- REPS1 (RALBP1 associated Eps domain containing 1)
- DDX3X (DEAD-box helicase 3 X-linked)
- CCT2 (chaperonin containing TCP1 subunit 2)
- SEPTIN2 (septin 2)
- IMP3 (IMP U3 small nucleolar ribonucleoprotein 3)
- DIDO1 (death inducer-obliterator 1)
- RUVBL1 (RuvB like AAA ATPase 1)
- KPNA2 (karyopherin subunit alpha 2)
- HDAC2 (histone deacetylase 2)
- CCT6A (chaperonin containing TCP1 subunit 6A)
- MSH2 (mutS homolog 2)
- SCNM1 (sodium channel modifier 1)
- UBR5 (ubiquitin protein ligase E3 component n-recognin 5)
- MATR3 (matrin 3)
- EHBP1L1 (EH domain binding protein 1 like 1)
- KHDRBS1 (KH RNA binding domain containing, signal transduction associated 1)
- PDS5A (PDS5 cohesin associated factor A)
- RPL7 (ribosomal protein L7)
- ACTG1 (actin gamma 1)
- TOP2B (DNA topoisomerase II beta)
- SMC3 (structural maintenance of chromosomes 3)
- HSPA6 (heat shock protein family A (Hsp70) member 6)
- RAB33B (RAB33B, member RAS oncogene family)
- AAK1 (AP2 associated kinase 1)
- HSPB1 (heat shock protein family B (small) member 1)
- TCOF1 (treacle ribosome biogenesis factor 1)
- DARS1 (aspartyl-tRNA synthetase 1)
- RAB5C (RAB5C, member RAS oncogene family)
- API5 (apoptosis inhibitor 5)
- PDCD6IP (programmed cell death 6 interacting protein)
- TAF9 (TATA-box binding protein associated factor 9)
- DNM2 (dynamin 2)
- S100A9 (S100 calcium binding protein A9)
- RPA1 (replication protein A1)
- CHTF18 (chromosome transmission fidelity factor 18)
- EPRS1 (glutamyl-prolyl-tRNA synthetase 1)
- TARS3 (threonyl-tRNA synthetase 3)
- DCD (dermcidin)
- NDRG1 (N-myc downstream regulated 1)
- UBXN6 (UBX domain protein 6)
- EEF1A2 (eukaryotic translation elongation factor 1 alpha 2)
- TUBA1C (tubulin alpha 1c)
- MDC1 (mediator of DNA damage checkpoint 1)
- CLIP2 (CAP-Gly domain containing linker protein 2)
- COPA (coat protein complex I subunit alpha)
- ARHGAP1 (Rho GTPase activating protein 1)
- IGFBP3 (insulin like growth factor binding protein 3)
- TRIM33 (tripartite motif containing 33)
- RAB11A (RAB11A, member RAS oncogene family)
- TRIM28 (tripartite motif containing 28)
- NEDD1 (NEDD1 gamma-tubulin ring complex targeting factor)
- CUL4A (cullin 4A)
- CLTC (clathrin heavy chain)
- TUBB2A (tubulin beta 2A class IIa)
- CCDC27 (coiled-coil domain containing 27)
- RAVER1 (ribonucleoprotein, PTB binding 1)
- UNC45A (unc-45 myosin chaperone A)
- MTA2 (metastasis associated 1 family member 2)
- NUCLEOLIN (nucleolin multifunctional protein)
- PCBP1 (poly(rC) binding protein 1)
- RUVBL2 (RuvB like AAA ATPase 2)
- EDC4 (enhancer of mRNA decapping 4)
- TOP2A (DNA topoisomerase II alpha)
